microRNA: mmu-miR-378b
Species: Mus musculus
Database: DIANA-TarBase v9

Targets supported by HITS-CLIP (253):
Zfp24, Raly, Mrpl39, Acox1, Hacd3, Med18, Ahcyl, Akr1c6, Ep300, Casp9, Eftud2, Sema4g, Map3k1, Itih3, Pip4k2c, Fgl1, Pole, Sec16a, Zc3h15, Ormdl3, Krit1, Gbf1, Rbm4, Zdhhc13, Fbxl4,
Cyp2j5, Iigp1, Lima1, Tor1aip2, Ap2a1, Lrp1, Rab5c, Slc7a2, Camk2d, Kdm6a, Jak1, Cyp4a10, Topors, Gprin3, Rbm15, Prep, Snx17, Serpind1, Ephx2, Nploc4, Gstp3, Coq8a, Ak3, Vwa8, Ptbp3,
Ranbp2, Runx1t1, Pum2, Dek, Cpsf4l, Gls2, Rab1a, Wdr26, Ldhd, Kmt2d, Serpina10, Gigyf1, Pou2f1, Repin1, Cand1, Kyat3, Aass, Tm9sf1, Atp5f1c, Slc35a5, Noa1, Dclre1b, Cdip1, Aktip, Tmem135,
Mylk, Ddx1, Hspa4l, Cdc20, Epb41l5, Copg2, Gpi1, Ahctf1, Tmem62, Etfa, Pdk2, Zfp36, C4b, Eif4b, Sec24d, Med7, Dhx38, Pafah1b1, Cyp2c29, Oxsr1, Brd3, Pip4p1, Gtpbp8, Fchsd2, Ctsl,
Pdia4, Smg7, Ubr7, Smarca4, Aldoa, Sfxn5, Gtf2h4, Shank2, Spcs3, Habp4, Rbm4b, Nfia, Lipc, Srsf6, Lgals9, Top2b, Dcp2, Atrn, Cct4, Sec24a, Srrm2, Dnmt1, Tmt1b, Mtmr3, Matr3,
Tfip11, AI182371, Stt3b, Ddrgk1, Dapk1, Pcyt1b, Fkbp4, Foxk1, Ptges2, Ncor1, Cecr2, Slc18b1, Ndufa9, Taok1, Stat3, Atox1, Dync1h1, Smg9, Jkamp, Mrm3, Eng, Ube3b, Cps1, Tomm70a, Rtf2,
Tnrc6a, Srebf1, Unk, Emsy, Ankrd13c, Brms1l, Gphn, Gpt, Bhlhe40, Lgalsl, Prrc2c, Whamm, Fads6, Kank1, Ptprj, Cep350, C3, Acsl1, Acsm1, Abcb6, Dstn, Lrp10, Nbr1, Dsg2, Mtarc1,
Epn2, Cipc, Sppl3, Gamt, Cyp4f14, Dglucy, Fermt2, Lnpep, Chd9, Grpel1, Creg1, Macf1, Zfp638, Naa60, Eef2, Mapkap1, Gclc, Hc, Irf2, Apob, Slc38a7, Klf9, Gsk3b, Fasn, Pdcd6ip,
Alas2, Cdc42, Rab7, Tmem131l, Mknk1, Adck5, Slc30a1, Stat6, Becn1, Ap4e1, Dop1b, Baz1b, Srsf2, Ep400, Abcf3, Rpp14, Mob3b, Parva, Abcc6, Trappc13, Gns, Txnrd1, Nadk2, F5, Itih2,
Por, Ociad1, Cep85, Azin1, Txnl1, Suz12, Peak1, Ubb, Fam50a, Usp10, Sgk2, Iqgap2, Ctnnd1, Clasp2, Snrpb, Igf1, Patl1, Hyou1, Cyp4v3, Prkci, Tnks2, Cyp4a14, Gopc, Acsm5, Sparc,
Cryz, Ddx6, Klhl3

Targets supported by qCLASH (1):
- Lars1 (leucyl-tRNA synthetase 1)
